Organism: Homo sapiens
Source: Probes & Drugs

Targets (4):
- ADRA2A (adrenoceptor alpha 2A): biochemical pActivity 5.39
- ADRA2B (adrenoceptor alpha 2B): biochemical pActivity 5.39
- ADRA2C (adrenoceptor alpha 2C): biochemical pActivity 5.39
- PNMT (phenylethanolamine N-methyltransferase): biochemical pActivity 4.67

Compound: PD180119
